Organism: Mus musculus
Source: Enrichr library MGI Mammalian Phenotype 2017
Set type: genes associated with a phenotype

Genes (29):
Cebpe, Cog6, Efhd2, Esr1, Ets1, Fasl, Fas, Fbn1, Fen1, Igha, Ighm, Igk-J, Il10, Il2, Jak1, Lat, Lilrb4a, Lyn, Madcam1, Pdzk1, Prkdc, Ptpn6, Ptprc, Rab17, Rasgrp1,
Rassf5, Tank, Tnip1, Was

Gene list: MP:0008097 increased plasma cell number
